Cell type: Plasma cell, Epidermis
Species: Homo sapiens
Database: CellMarker 2.0
Cell Ontology: CL:0000786
Papers: Single-cell transcriptome profiling of an adult human cell atlas of 15 major organs. Genome biology 2020 (PMID 33287869)
Tissue: Epidermis
Condition: normal

Marker genes (1):
- SDC1 (syndecan 1): review (PMID 33287869)
